Gene list: Congenital bile acid synthesis defect
Species: Homo sapiens
Database: Harmonizome dataset ClinVar Gene-Phenotype Associations 2025
Link: https://www.ncbi.nlm.nih.gov/medgen/1826069
Set type: phenotype
Association: gene-phenotype associations by crowd-sourced curation
Measurement: genetic association by literature curation

Genes (7):
HSD3B7, ABCD3, AMACR, SLC45A2, ACOX2, AKR1D1, CYP7B1
